microRNA set: cellular response to prostaglandin stimulus (GO:0071379)
Species: Homo sapiens
Database: miEAA, GO Annotations indirect mature

microRNAs (2):
- hsa-miR-155-5p
- hsa-miR-98-5p
